Organism: Homo sapiens
Source: Enrichr library Reactome 2022
Set type: genes taking part in a curated pathway
Resource: https://reactome.org/download-data

Genes (26):
P2RX6 ORAI2 ATP2A3 ORAI1 P2RX1 STIM1 SLC8A2 ATP2A2 SRI SLC8A1 TRPC3 ITPR1 P2RX3 TRPC7 CALM1 ITPR2 ATP2A1 P2RX4 ATP2B3 P2RX7 ATP2B1 P2RX2 ITPR3 ATP2B4 TRPC6
SLC8A3

Gene list: Platelet Calcium Homeostasis R-HSA-418360
